Organism: Mus musculus
Source: Enrichr library MGI Mammalian Phenotype Level 4 2024
Set type: genes associated with a phenotype
Resource: http://www.informatics.jax.org/

Genes (20):
- Adam17 (a disintegrin and metallopeptidase domain 17)
- Akt1 (Akt serine/threonine kinase 1)
- Baiap2 (brain-specific angiogenesis inhibitor 1-associated protein 2)
- C3 (complement component 3)
- Csde1 (cold shock domain containing E1, RNA binding)
- Ddx3x (DEAD box helicase 3, X-linked)
- Egfr (epidermal growth factor receptor)
- Elavl1 (ELAV like RNA binding protein 1)
- Erf (Ets2 repressor factor)
- Gjb3 (gap junction protein, beta 3)
- Hsf1 (heat shock factor 1)
- Jup (junction plakoglobin)
- Mapk14 (mitogen-activated protein kinase 14)
- Ncoa6 (nuclear receptor coactivator 6)
- Ptp4a2 (protein tyrosine phosphatase 4a2)
- Raf1 (Raf1 proto-oncogene, serine/threonine kinase)
- Rbpj (recombination signal binding protein for immunoglobulin kappa J region)
- Senp2 (SUMO/sentrin specific peptidase 2)
- Socs3 (suppressor of cytokine signaling 3)
- Sp3 (trans-acting transcription factor 3)

Gene set: Decreased Spongiotrophoblast Size MP:0012099
